# cerebellar Purkinje cell layer development

Organism: Macaca mulatta
Source: Gene Ontology annotations
Aspect: biological process
Evidence codes: IBA biological aspect of ancestor; IEA electronic annotation

The process whose specific outcome is the progression of the cerebellar Purkinje cell layer over time, from its formation to the mature structure. The Purkinje cell layer lies just underneath the molecular layer of the cerebellar cortex. It contains the neuronal cell bodies of the Purkinje cells that are arranged side by side in a single layer. Candelabrum interneurons are vertically oriented between the Purkinje cells. Purkinje neurons are inhibitory and provide the output of the cerebellar cortex through axons that project into the white matter. Extensive dendritic trees from the Purkinje cells extend upward in a single plane into the molecular layer where they synapse with parallel fibers of granule cells.

Genes annotated directly (2):
- SEZ6 (seizure related 6 homolog): involved in, IEA; IBA
- SEZ6L (seizure related 6 homolog like): involved in, IBA; IEA

Genes annotated directly: involved in, IEA (4):
- FAIM2 (Fas apoptotic inhibitory molecule 2)
- HSPA5 (heat shock protein family A (Hsp70) member 5)
- SEZ6L2 (seizure related 6 homolog like 2)
- UQCRQ (ubiquinol-cytochrome c reductase complex III subunit VII)

Further genes annotated to more specific terms (5):
- COQ8B (coenzyme Q8B)
- DLL1 (delta like canonical Notch ligand 1)
- FOXP2 (forkhead box P2)
- KIF14 (kinesin family member 14)
- WHRN (whirlin)

Identifier: GO:0021680
Parent terms: is a animal gross anatomical part developmental process; part of cerebellar cortex development
Child terms with annotated genes: cerebellar Purkinje cell layer morphogenesis (6)
